# NCI-H146

Organism: Homo sapiens
Source: Harmonizome dataset Sanger Dependency Map Cancer Cell Line Proteomics
Set type: cell line
Association: gene-cell line associations by differential expression of genes across cell lines
Measurement: protein expression by mass spectrometry

cell line derived from Small Cell Lung Carcinoma Metastasis (Cell Model Passports, SIDM00698)

Higher abundance (97):
- NEGR1 (neuronal growth regulator 1)
- HNRNPD (heterogeneous nuclear ribonucleoprotein D)
- UBE2H (ubiquitin conjugating enzyme E2 H)
- TRMT2A (tRNA methyltransferase 2A)
- PPM1H (protein phosphatase, Mg2+/Mn2+ dependent 1H)
- CTSH (cathepsin H)
- B4GALNT1 (beta-1,4-N-acetyl-galactosaminyltransferase 1)
- DCLK1 (doublecortin like kinase 1)
- PCMT1 (protein-L-isoaspartate (D-aspartate) O-methyltransferase)
- KLC1 (kinesin light chain 1)
- CORO7 (coronin 7)
- ARFGEF3 (ARFGEF family member 3)
- SMAD4 (SMAD family member 4)
- ZNF638 (zinc finger protein 638)
- CD2BP2 (CD2 cytoplasmic tail binding protein 2)
- NEBL (nebulette)
- SENP1 (SUMO specific peptidase 1)
- LONP2 (lon peptidase 2, peroxisomal)
- CCP110 (centriolar coiled-coil protein 110)
- AIP (AHR interacting HSP90 co-chaperone)
- CC2D1A (coiled-coil and C2 domain containing 1A)
- SAMD4B (sterile alpha motif domain containing 4B)
- TBCB (tubulin folding cofactor B)
- KHDRBS3 (KH RNA binding domain containing, signal transduction associated 3)
- PTER (phosphotriesterase related)
- IRGQ (immunity related GTPase Q)
- INPPL1 (inositol polyphosphate phosphatase like 1)
- PKIB (cAMP-dependent protein kinase inhibitor beta)
- FXR2 (FMR1 autosomal homolog 2)
- USP13 (ubiquitin specific peptidase 13)
- THNSL1 (threonine synthase like 1)
- ALDH1B1 (aldehyde dehydrogenase 1 family member B1)
- GDI1 (GDP dissociation inhibitor 1)
- HOOK1 (hook microtubule tethering protein 1)
- PPFIA1 (PPFI scaffold protein A1)
- UBA6 (ubiquitin like modifier activating enzyme 6)
- CNBP (CCHC-type zinc finger nucleic acid binding protein)
- DPY30 (dpy-30 histone methyltransferase complex regulatory subunit)
- ENY2 (ENY2 transcription and export complex 2 subunit)
- DHPS (deoxyhypusine synthase)
- ATP6V1B2 (ATPase H+ transporting V1 subunit B2)
- C12orf57 (chromosome 12 open reading frame 57)
- NAPG (NSF attachment protein gamma)
- ACTL6A (actin like 6A)
- CHMP1B (charged multivesicular body protein 1B)
- MTA1 (metastasis associated 1)
- ATP6V1H (ATPase H+ transporting V1 subunit H)
- GCDH (glutaryl-CoA dehydrogenase)
- KLC4 (kinesin light chain 4)
- ATP6V1E1 (ATPase H+ transporting V1 subunit E1)
- CAMK1D (calcium/calmodulin dependent protein kinase ID)
- XPO6 (exportin 6)
- ATP6V1A (ATPase H+ transporting V1 subunit A)
- HNRNPDL (heterogeneous nuclear ribonucleoprotein D like)
- CD47 (CD47 molecule)
- USP5 (ubiquitin specific peptidase 5)
- FXR1 (FMR1 autosomal homolog 1)
- TUBB2B (tubulin beta 2B class IIb)
- TCEAL4 (transcription elongation factor A like 4)
- CDKN2C (cyclin dependent kinase inhibitor 2C)
- ZNF24 (zinc finger protein 24)
- IGFBPL1 (insulin like growth factor binding protein like 1)
- ALG13 (ALG13 UDP-N-acetylglucosaminyltransferase subunit)
- TPD52 (tumor protein D52)
- HDAC4 (histone deacetylase 4)
- HAGH (hydroxyacylglutathione hydrolase)
- ABRACL (ABRA C-terminal like)
- REPS1 (RALBP1 associated Eps domain containing 1)
- MAP1B (microtubule associated protein 1B)
- UBQLN2 (ubiquilin 2)
- CBFA2T2 (CBFA2/RUNX1 partner transcriptional co-repressor 2)
- ZNF428 (zinc finger protein 428)
- UMPS (uridine monophosphate synthetase)
- SGTA (small glutamine rich tetratricopeptide repeat co-chaperone alpha)
- ATP6V1G1 (ATPase H+ transporting V1 subunit G1)
- ERICH5 (glutamate rich 5)
- UBE3C (ubiquitin protein ligase E3C)
- GSK3B (glycogen synthase kinase 3 beta)
- RPRD1A (regulation of nuclear pre-mRNA domain containing 1A)
- POLR2H (RNA polymerase II, I and III subunit H)
- KIF3B (kinesin family member 3B)
- CKB (creatine kinase B)
- UCP1 (uncoupling protein 1)
- KCTD12 (potassium channel tetramerization domain containing 12)
- XPO5 (exportin 5)
- TAGLN3 (transgelin 3)
- MAGEC2 (MAGE family member C2)
- RUFY3 (RUN and FYVE domain containing 3)
- PTGR3 (prostaglandin reductase 3)
- PRTFDC1 (phosphoribosyl transferase domain containing 1)
- USP11 (ubiquitin specific peptidase 11)
- MOCS2 (molybdenum cofactor synthesis 2)
- CDK4 (cyclin dependent kinase 4)
- DTD1 (D-aminoacyl-tRNA deacylase 1)
- ENOPH1 (enolase-phosphatase 1)
- IDI1 (isopentenyl-diphosphate delta isomerase 1)
- TBCC (tubulin folding cofactor C)

Lower abundance (98):
- AASTH16
- ACSS1 (acyl-CoA synthetase short chain family member 1)
- ADGB (androglobin)
- ADGRE5 (adhesion G protein-coupled receptor E5)
- AIRIM (AFG2 interacting ribosome maturation factor)
- ANKRD30B (ankyrin repeat domain 30B)
- ARRDC1 (arrestin domain containing 1)
- B4GALT5 (beta-1,4-galactosyltransferase 5)
- CACNA2D2 (calcium voltage-gated channel auxiliary subunit alpha2delta 2)
- CALCA (calcitonin related polypeptide alpha)
- CAMSAP2 (calmodulin regulated spectrin associated protein family member 2)
- CD44 (CD44 molecule (IN blood group))
- CENPQ (centromere protein Q)
- CLN6 (CLN6 transmembrane ER protein)
- COMT (catechol-O-methyltransferase)
- CORO2A (coronin 2A)
- CTSA (cathepsin A)
- CTTNBP2NL (CTTNBP2 N-terminal like)
- DDX24 (DEAD-box helicase 24)
- DHODH (dihydroorotate dehydrogenase (quinone))
- DUSP3 (dual specificity phosphatase 3)
- EEF1D (eukaryotic translation elongation factor 1 delta)
- EHBP1L1 (EH domain binding protein 1 like 1)
- ERGIC2 (ERGIC and golgi 2)
- ETFA (electron transfer flavoprotein subunit alpha)
- ETFB (electron transfer flavoprotein subunit beta)
- ETFDH (electron transfer flavoprotein dehydrogenase)
- FAM8A1 (family with sequence similarity 8 member A1)
- FTL (ferritin light chain)
- GAB2 (GRB2 associated binding protein 2)
- GALC (galactosylceramidase)
- GOLGA4 (golgin A4)
- GPC6 (glypican 6)
- GRP (gastrin releasing peptide)
- HLA-B (major histocompatibility complex, class I, B)
- HMGCL (3-hydroxy-3-methylglutaryl-CoA lyase)
- HSDL2 (hydroxysteroid dehydrogenase like 2)
- IGSF3 (immunoglobulin superfamily member 3)
- IRS4 (insulin receptor substrate 4)
- KIAA0586 (KIAA0586)
- LDB1 (LIM domain binding 1)
- LOC105371242
- LPP (LIM domain containing preferred translocation partner in lipoma)
- LRSAM1 (leucine rich repeat and sterile alpha motif containing 1)
- MAPK15 (mitogen-activated protein kinase 15)
- MBNL1 (muscleblind like splicing regulator 1)
- MED27 (mediator complex subunit 27)
- METAP1 (methionyl aminopeptidase 1)
- METTL2B (methyltransferase 2B, tRNA N3-cytidine)
- MGAT2 (alpha-1,6-mannosyl-glycoprotein 2-beta-N-acetylglucosaminyltransferase)
- MLEC (malectin)
- MTMR11 (myotubularin related protein 11)
- MYOZ2 (myozenin 2)
- NCKAP1L (NCK associated protein 1 like)
- NDC1 (NDC1 transmembrane nucleoporin)
- NDUFV3 (NADH:ubiquinone oxidoreductase subunit V3)
- NF2 (NF2, moesin-ezrin-radixin like (MERLIN) tumor suppressor)
- NME3 (NME/NM23 nucleoside diphosphate kinase 3)
- NME6 (NME/NM23 nucleoside diphosphate kinase 6)
- NOP58 (NOP58 ribonucleoprotein)
- ORC1 (origin recognition complex subunit 1)
- OS9 (OS9 endoplasmic reticulum lectin)
- OXSM (3-oxoacyl-ACP synthase, mitochondrial)
- PDLIM2 (PDZ and LIM domain 2)
- PEX14 (peroxisomal biogenesis factor 14)
- PIP4P1 (phosphatidylinositol-4,5-bisphosphate 4-phosphatase 1)
- PLEKHA2 (pleckstrin homology domain containing A2)
- PLIN3 (perilipin 3)
- PNPLA8 (patatin like domain 8, phospholipase A2)
- PPIC (peptidylprolyl isomerase C)
- PPIL2 (peptidylprolyl isomerase like 2)
- PPP1R16A (protein phosphatase 1 regulatory subunit 16A)
- RCC1 (regulator of chromosome condensation 1)
- RHOC (ras homolog family member C)
- RPL37A (ribosomal protein L37a)
- RPS27L (ribosomal protein S27 like)
- RSPRY1 (ring finger and SPRY domain containing 1)
- S100A11 (S100 calcium binding protein A11)
- S100A16 (S100 calcium binding protein A16)
- SAR1B (secretion associated Ras related GTPase 1B)
- SHCBP1 (SHC binding and spindle associated 1)
- SLC1A5 (solute carrier family 1 member 5)
- SMPDL3B (sphingomyelin phosphodiesterase acid like 3B)
- SNAP23 (synaptosome associated protein 23)
- TCEAL5 (transcription elongation factor A like 5)
- THRAP3 (thyroid hormone receptor associated protein 3)
- TMA16 (translation machinery associated 16 homolog)
- TMEM201 (transmembrane protein 201)
- TRIM56 (tripartite motif containing 56)
- UBL7 (ubiquitin like 7)
- USP36 (ubiquitin specific peptidase 36)
- WDFY1 (WD repeat and FYVE domain containing 1)
- WDPCP (WD repeat containing planar cell polarity effector)
- WDR55 (WD repeat domain 55)
- ZAP70 (zeta chain of T cell receptor associated protein kinase 70)
- ZFAND1 (zinc finger AN1-type containing 1)
- ZMPSTE24 (zinc metallopeptidase STE24)
- ZNF106 (zinc finger protein 106)

Link: https://cellmodelpassports.sanger.ac.uk/passports/SIDM00698
